Organism: Caenorhabditis elegans
Source: Gene Ontology annotations
Aspect: biological process
Evidence codes: NAS non-traceable author statement

Genes annotated directly (4):
- cul-1 (Cullin-1): involved in, NAS PMID:15208641
- fsn-1 (F-box/SPRY domain-containing protein 1): involved in, NAS PMID:15208641
- rpm-1 (E3 ubiquitin-protein ligase rpm-1): involved in, NAS PMID:15208641
- skr-1 (Skp1-related protein): involved in, NAS PMID:15208641

Complexes and other annotated entities (1):
- SCF-rpm-1 ubiquitin ligase complex: involved in, NAS PMID:15208641

GO term: regulation of synapse maturation
Any process that modulates the extent of synapse maturation, the process that organizes a synapse so that it attains its fully functional state.
Identifier: GO:0090128
Parent terms: is a regulation of developmental process; is a regulation of synapse organization
Regulates: regulates synapse maturation
